# Lsm2-8 complex

Organism: Drosophila melanogaster
Source: Gene Ontology annotations
Aspect: cellular component
Evidence codes: IBA biological aspect of ancestor; IEA electronic annotation

A heteroheptameric, nuclear protein complex composed of Lsm2, Lsm3, Lsm4, Lsm5, Lsm6, Lsm7, and Lsm8, or orthologs thereof, that selectively binds to snRNAs, in particular U6 or U6atac snRNAs, and also to unspliced transcripts localized within the nucleus.

Genes annotated directly (3):
- CG9344 (uncharacterized protein): part of, IEA
- LSm3 (Like Sm 3): part of, IEA
- CG6610 (uncharacterized protein): part of, IBA

Identifier: GO:0120115
Parent terms: is a Sm-like protein family complex
